# MAP3K10

Organism: Homo sapiens
Source: Harmonizome dataset PhosphoSitePlus Substrates of Kinases
Set type: kinase
Association: substrate-kinase associations from low-throughput or high-throughput phosphoproteomics data
Measurement: association by data aggregation

mitogen-activated protein kinase kinase kinase 10. The protein encoded by this gene is a member of the serine/threonine kinase family. This kinase has been shown to activate MAPK8/JNK and MKK4/SEK1, and this kinase itself can be phoshorylated, and thus activated by JNK kinases. This kinase functions preferentially on the JNK signaling pathway, and is reported to be involved in nerve growth factor (NGF) induced neuronal apoptosis. [provided by RefSeq, Jul 2008] (NCBI Entrez Gene Database, 4294)

Genes (2):
DYRK2 TCF3

Link: http://www.ncbi.nlm.nih.gov/gene/4294
